Regulation of Translational Initiation (GO:0006446)
Homo sapiens, Enrichr library GO Biological Process 2026

Set type: genes annotated to a Gene Ontology biological process
Resource: http://www.geneontology.org/

Genes (76):
HABP4 EIF1 EIF3E CSDE1 DAZL EIF4H POLR2G DDX3X YTHDF2 HSPB1 EIF4EBP1 EIF2AK4 BZW1 MIF4GD PAIP2B GIGYF2 EIF4EBP2 PPP1CA EIF2B5 EIF5 MTOR EIF4G2 DAZ4 METAP2 CTIF
EIF4G3 DDX1 EIF2S2 KLHL25 YTHDF3 FMR1 EIF4G1 EIF4B LARP1 EIF2B1 PAIP2 EIF5B DAZ3 EIF2S3 EIF2S1 EIF4EBP3 YTHDF1 EIF1B EIF2B3 DAZ2 CCL5 NCBP2 EIF2B2 EIF3H ZNF598
DNAJC3 EIF4A2 BZW2 RPS6KB2 EIF3B KHDRBS1 NCBP1 DAZ1 PPP1R15A TPR EIF2AK2 GIGYF1 SCRIB PAIP1 EIF2AK3 RPS6KB1 ALKBH1 IMPACT C8orf88 EIF4E2 EIF2AK1 BOLL UHMK1 AGO2 EIF2B4
RBM4
